Organism: Homo sapiens
Source: DisGeNET, all sources
Class: Disease or Syndrome

Score 0.1 to 0.3 (20):
EIF3E, KIF5A, CHST6, MMP14, NEDD4, DDR2, SFRP4, TIMP2, WNT2, RAB31, ITGA11, BOP1, ATL1, EPDR1, EBF2, ZC3H12D, MIRLET7BHG, DUXA, LINC01592, CEP295NL

Score below 0.1, mostly text-mined (14):
EGF, FGF2, TGFB1, ACTB, CTNNB1, DES, EGFR, FN1, GAPDH, IL1A, IL1B, RNR2, TGFA, TP53

Disease: Dupuytren Contracture
UMLS: C0013312
